3-deoxyglucosone dehydrogenase (NAD+) activity
Canis lupus familiaris, Gene Ontology annotations

Catalysis of the reaction: 3-deoxyglucosone + H2O + NAD+ = 2-dehydro-3-deoxy-D-gluconate + 2 H+ + NADH.

Identifier: GO:0106373
Parent terms: is a aldehyde dehydrogenase (NAD+) activity
Aspect: molecular function
Evidence codes: IEA electronic annotation

Genes annotated directly (1):
- ALDH1A1 (aldehyde dehydrogenase 1 family member A1): enables, IEA
